detection of cold stimulus involved in thermoception
Macaca mulatta, Gene Ontology annotations

The series of events in which a cold stimulus is received and converted into a molecular signal as part of thermoception.

Identifier: GO:0120169
Synonyms: sensory detection of cold stimulus during thermoception; sensory transduction of cold stimulus during thermoception; thermoception, sensory detection of cold stimulus; thermoception, sensory transduction of cold stimulus
Parent terms: is a detection of temperature stimulus involved in thermoception; part of sensory perception of cold stimulus
Aspect: biological process
Evidence codes: IEA electronic annotation

Genes annotated directly (1):
- GRIK2 (glutamate ionotropic receptor kainate type subunit 2): involved in, IEA
